Organism: Mus musculus
Source: Enrichr library Azimuth 2023
Set type: marker genes of a cell type
Resource: https://azimuth.hubmapconsortium.org/

Genes (9):
- 9630002D21Rik (RIKEN cDNA 9630002D21 gene)
- Lhx6 (LIM homeobox protein 6)
- Sytl5 (synaptotagmin-like 5)
- Unc5d (unc-5 netrin receptor D)
- Egfem1 (EGF-like and EMI domain containing 1)
- Sst (somatostatin)
- Pou6f2 (POU domain, class 6, transcription factor 2)
- Cdh9 (cadherin 9)
- Lypd6 (LY6/PLAUR domain containing 6)

Gene set: Mouse Motor Cortex-cross-species cluster-Sst+ GABAergic Neuron 4
